Childhood Clear Cell Sarcoma Of Soft Parts
Homo sapiens, Harmonizome dataset DisGeNET Gene-Disease Associations

Link: https://www.disgenet.org/browser/0/1/0/C1332964
Set type: disease
Association: gene-disease associations curated from genetic association studies
Measurement: genetic association by data aggregation from genome-wide association and other genetic association studies

Genes (10):
- ATF1 (activating transcription factor 1)
- CD151 (CD151 molecule (Raph blood group))
- CD6 (CD6 molecule)
- CREB1 (cAMP responsive element binding protein 1)
- CREM (cAMP responsive element modulator)
- CRTC1 (CREB regulated transcription coactivator 1)
- EGFR (epidermal growth factor receptor)
- ERBB3 (erb-b2 receptor tyrosine kinase 3)
- EWSR1 (EWS RNA binding protein 1)
- TRIM11 (tripartite motif containing 11)
